PMC4496176-oncotarget-06-8687-s003.xls-breast Down-Regulated-05014 Amyotrophic Lateral Sclerosis ALS 28
Homo sapiens, Enrichr library Rummagene signatures

Study: PMC4496176
Set type: gene sets mined from supplementary tables of open-access papers
Resource: https://rummagene.com/

Labelled down (22):
- EN1 (engrailed homeobox 1)
- ESRRA (estrogen related receptor alpha)
- ETS2 (ETS proto-oncogene 2, transcription factor)
- FOXA2 (forkhead box A2)
- HIF1A (hypoxia inducible factor 1 subunit alpha)
- HMX1 (H6 family homeobox 1)
- MAX (MYC associated transcriptional regulator X)
- NFE2L1 (NFE2 like bZIP transcription factor 1)
- ONECUT1 (one cut homeobox 1)
- PEBP1 (phosphatidylethanolamine binding protein 1)
- POU1F1 (POU class 1 homeobox 1)
- POU3F2 (POU class 3 homeobox 2)
- SF1 (splicing factor 1)
- SOX5 (SRY-box transcription factor 5)
- STAT1 (signal transducer and activator of transcription 1)
- STAT6 (signal transducer and activator of transcription 6)
- TRIM63 (tripartite motif containing 63)
- TTF1 (transcription termination factor 1)
- USF2 (upstream transcription factor 2, c-fos interacting)
- XBP1 (X-box binding protein 1)
- ZBTB16 (zinc finger and BTB domain containing 16)
- ZNF143 (zinc finger protein 143)
